abnormal snout morphology
Mus musculus, Mouse Genome Informatics, Mammalian Phenotype annotations of single-gene genotypes

any structural anomaly of the anterior facial part of the face or muzzle containing the oral and nasal regions

Identifier: MP:0000443
Parent terms: is a abnormal facial morphology
Child terms with annotated genes: long snout (2); flattened snout (15); pointed snout (11); absent snout (3); upturned snout (8); asymmetric snout (6); midface hypoplasia (19); abnormal nasal bridge morphology (10); round snout (5); broad snout (18); small snout (185); downturned snout (5); abnormal snout skin morphology (5)

Genes whose perturbation gives this phenotype (87):
- Plag1 (pleiomorphic adenoma gene 1): Plag1<em1(IMPC)Hmgu>/Plag1<em1(IMPC)Hmgu>
- Hoxa2 (homeobox A2): Hoxa2<tm1b(EUCOMM)Wtsi>/Hoxa2<+>
- Bcorl1 (BCL6 co-repressor-like 1): Bcorl1<em1(IMPC)Tcp>/Y; Bcorl1<em1(IMPC)Tcp>/Bcorl1<em1(IMPC)Tcp>
- Cdh11 (cadherin 11): Cdh11<em1(IMPC)Mbp>/Cdh11<em1(IMPC)Mbp>
- Setd5 (SET domain containing 5): Setd5<tm1a(EUCOMM)Wtsi>/Setd5<+>
- Aff3 (AF4/FMR2 family, member 3): Aff3<tm1a(EUCOMM)Wtsi>/Aff3<tm1a(EUCOMM)Wtsi>
- Os9 (amplified in osteosarcoma): Os9<tm1a(EUCOMM)Wtsi>/Os9<tm1a(EUCOMM)Wtsi>
- Nxn (nucleoredoxin): Nxn<tm1b(EUCOMM)Wtsi>/Nxn<+>
- Nog (noggin): Nog<em1(IMPC)Mbp>/Nog<+>
- Ltbp1 (latent transforming growth factor beta binding protein 1): Ltbp1<tm1a(EUCOMM)Wtsi>/Ltbp1<tm1a(EUCOMM)Wtsi>
- Fgfr1 (fibroblast growth factor receptor 1): Fgfr1<Hspy>/Fgfr1<+> PMID:21479780
- Pes1 (pescadillo ribosomal biogenesis factor 1): Pes1<tm1b(EUCOMM)Wtsi>/Pes1<+>
- Zc3hc1 (zinc finger, C3HC type 1): Zc3hc1<tm1a(KOMP)Wtsi>/Zc3hc1<tm1a(KOMP)Wtsi>
- Trabd2b (TraB domain containing 2B): Trabd2b<em2(IMPC)Ccpcz>/Trabd2b<em2(IMPC)Ccpcz>
- Ropn1l (ropporin 1-like): Ropn1l<tm1b(EUCOMM)Wtsi>/Ropn1l<tm1b(EUCOMM)Wtsi>
- Cyb561 (cytochrome b-561): Cyb561<tm1b(EUCOMM)Wtsi>/Cyb561<tm1b(EUCOMM)Wtsi>
- Smoc1 (SPARC related modular calcium binding 1): Smoc1<tm1b(EUCOMM)Wtsi>/Smoc1<tm1b(EUCOMM)Wtsi>
- Idua (iduronidase, alpha-L): Idua<em1(IMPC)Hmgu>/Idua<em1(IMPC)Hmgu>
- Klhdc2 (kelch domain containing 2): Klhdc2<tm1b(EUCOMM)Hmgu>/Klhdc2<+>
- Duoxa2 (dual oxidase maturation factor 2): Duoxa2<tm1b(KOMP)Wtsi>/Duoxa2<tm1b(KOMP)Wtsi>
- Ing5 (inhibitor of growth family, member 5): Ing5<em1(IMPC)J>/Ing5<em1(IMPC)J>
- H13 (histocompatibility 13): H13<tm1b(KOMP)Wtsi>/H13<+>
- Mplkip (M-phase specific PLK1 intereacting protein): Mplkip<tm1.1(KOMP)Vlcg>/Mplkip<tm1.1(KOMP)Vlcg>
- Dlx6 (distal-less homeobox 6): Dlx5/Dlx6<tm1Levi>/Dlx5/Dlx6<tm1Levi> PMID:12434331
- Micu1 (mitochondrial calcium uptake 1): Micu1<tm1bNarl>/Micu1<tm1bNarl>
- Hbs1l (Hbs1-like (S. cerevisiae)): Hbs1l<tm1a(KOMP)Wtsi>/Hbs1l<tm1a(KOMP)Wtsi>
- P3h2 (prolyl 3-hydroxylase 2): P3h2<em1(IMPC)H>/P3h2<+>
- Fam91a1 (family with sequence similarity 91, member A1): Fam91a1<em1(IMPC)Bay>/Fam91a1<+>
- Tgif1 (TGFB-induced factor homeobox 1): Tgif1<tm1Ychn>/Tgif1<+> PMID:17082251
- Slc25a21 (solute carrier family 25 (mitochondrial oxodicarboxylate carrier), member 21): Slc25a21<tm1a(KOMP)Wtsi>/Slc25a21<tm1a(KOMP)Wtsi>
- Sfpq (splicing factor proline/glutamine rich (polypyrimidine tract binding protein associated)): Sfpq<tm1a(EUCOMM)Wtsi>/Sfpq<+>
- St14 (suppression of tumorigenicity 14 (colon carcinoma)): St14<tm1Bug>/St14<tm1Bug> PMID:12032844
- F7 (coagulation factor VII): F7<tm1b(EUCOMM)Hmgu>/F7<+>
- Gas2l2 (growth arrest-specific 2 like 2): Gas2l2<tm1a(KOMP)Wtsi>/Gas2l2<tm1a(KOMP)Wtsi>
- Agap1 (ArfGAP with GTPase domain, ankyrin repeat and PH domain 1): Agap1<tm1a(EUCOMM)Wtsi>/Agap1<tm1a(EUCOMM)Wtsi>
- Erf (Ets2 repressor factor): Erf<tm1.1(KOMP)Mbp>/Erf<+>
- Spred1 (sprouty protein with EVH-1 domain 1, related sequence): Spred1<em1(IMPC)Ccpcz>/Spred1<em1(IMPC)Ccpcz>
- Col2a1 (collagen, type II, alpha 1): Col2a1<tm1.1Ksec>/Col2a1<tm1.1Ksec> PMID:20730911
- E2f3 (E2F transcription factor 3): E2f3<tm1b(KOMP)Wtsi>/E2f3<+>
- Klhl17 (kelch-like 17): Klhl17<em1(IMPC)Bay>/Klhl17<em1(IMPC)Bay>
- Sirt1 (sirtuin 1): Sirt1<tm1b(EUCOMM)Wtsi>/Sirt1<tm1b(EUCOMM)Wtsi>
- Ctdsp1 (CTD small phosphatase 1): Ctdsp1<tm1b(EUCOMM)Wtsi>/Ctdsp1<tm1b(EUCOMM)Wtsi>
- Kcnq3 (potassium voltage-gated channel, subfamily Q, member 3): Kcnq3<em1(IMPC)H>/Kcnq3<em1(IMPC)H>
- Usp1 (ubiquitin specific peptidase 1): Usp1<tm1b(KOMP)Wtsi>/Usp1<tm1b(KOMP)Wtsi>
- Dlx5 (distal-less homeobox 5): Dlx5/Dlx6<tm1Levi>/Dlx5/Dlx6<tm1Levi> PMID:12434331
- Nsun2 (NOL1/NOP2/Sun domain family member 2): Nsun2<tm1a(EUCOMM)Wtsi>/Nsun2<tm1a(EUCOMM)Wtsi>; Nsun2<tm1a(EUCOMM)Wtsi>/Nsun2<tm1a(EUCOMM)Wtsi> PMID:24652767; Nsun2<tm1a(EUCOMM)Wtsi>/Nsun2<tm1a(EUCOMM)Wtsi> PMID:25340873
- Rhobtb3 (Rho-related BTB domain containing 3): Rhobtb3<tm1a(KOMP)Wtsi>/Rhobtb3<tm1a(KOMP)Wtsi>
- Lrrk1 (leucine-rich repeat kinase 1): Lrrk1<tm1b(KOMP)Wtsi>/Lrrk1<tm1b(KOMP)Wtsi>
- Ids (iduronate 2-sulfatase): Ids<tm1Dkji>/Y PMID:20652491
- Cdk17 (cyclin dependent kinase 17): Cdk17<em1(IMPC)J>/Cdk17<em1(IMPC)J>
- Pfas (phosphoribosylformylglycinamidine synthase (FGAR amidotransferase)): Pfas<em1(IMPC)J>/Pfas<+>
- 2510009E07Rik (RIKEN cDNA 2510009E07 gene): 2510009E07Rik<em1(IMPC)Ccpcz>/2510009E07Rik<em1(IMPC)Ccpcz>
- Otx2 (orthodenticle homeobox 2): Otx2<tm1Sia>/Otx2<+> PMID:7590242
- Fer (FER tyrosine kinase): Fer<em1(IMPC)Tcp>/Fer<em1(IMPC)Tcp>
- Daam2 (dishevelled associated activator of morphogenesis 2): Daam2<tm1a(KOMP)Wtsi>/Daam2<tm1a(KOMP)Wtsi>; Daam2<tm1b(KOMP)Wtsi>/Daam2<tm1b(KOMP)Wtsi>
- Eps8l2 (EPS8-like 2): Eps8l2<tm1b(EUCOMM)Wtsi>/Eps8l2<tm1b(EUCOMM)Wtsi>
- pn (pugnose): pn/pn
- Ifitm1 (interferon induced transmembrane protein 1): Ifitm1<tm1b(EUCOMM)Wtsi>/Ifitm1<tm1b(EUCOMM)Wtsi>
- Gpc4 (glypican 4): Gpc4<tm2b(EUCOMM)Wtsi>/Gpc4<tm2b(EUCOMM)Wtsi>
- Nabp2 (nucleic acid binding protein 2): Nabp2<tm1.2Kkha>/Nabp2<tm1.2Kkha> PMID:23408915
- Rai1 (retinoic acid induced 1): Rai1<tm1Jrl>/Rai1<tm1Jrl> PMID:15746153; Rai1<tm1Jrl>/Rai1<+> PMID:15746153
- Wwp2 (WW domain containing E3 ubiquitin protein ligase 2): Wwp2<Gt(HMA140)Byg>/Wwp2<Gt(HMA140)Byg> PMID:21170031
- Marchf6 (membrane associated ring-CH-type finger 6): Marchf6<tm1b(EUCOMM)Hmgu>/Marchf6<tm1b(EUCOMM)Hmgu>
- Arl2bp (ADP-ribosylation factor-like 2 binding protein): Arl2bp<em1(IMPC)J>/Arl2bp<em1(IMPC)J>
- Exoc3l2 (exocyst complex component 3-like 2): Exoc3l2<tm1a(KOMP)Wtsi>/Exoc3l2<tm1a(KOMP)Wtsi>
- Gmds (GDP-mannose 4, 6-dehydratase): Gmds<tm1a(KOMP)Wtsi>/Gmds<tm1a(KOMP)Wtsi>
- Mef2b (myocyte enhancer factor 2B): Mef2b<tm2b(EUCOMM)Hmgu>/Mef2b<tm2b(EUCOMM)Hmgu>
- Nsd3 (nuclear receptor binding SET domain protein 3): Nsd3<tm1b(EUCOMM)Hmgu>/Nsd3<tm1b(EUCOMM)Hmgu>
- dmpy (dumpy): dmpy/dmpy PMID:7328306
- Evc2 (EvC ciliary complex subunit 2): Evc2<em1(IMPC)Mbp>/Evc2<em1(IMPC)Mbp>
- Tmem107 (transmembrane protein 107): Tmem107<tm1Lex>/Tmem107<tm1Lex> PMID:28954202
- Apex2 (apurinic/apyrimidinic endonuclease 2): Apex2<em1(IMPC)H>/Apex2<em1(IMPC)H>
- Hipk2 (homeodomain interacting protein kinase 2): Hipk2<tm2b(EUCOMM)Hmgu>/Hipk2<tm2b(EUCOMM)Hmgu>
- Rab3gap2 (RAB3 GTPase activating protein subunit 2): Rab3gap2<tm1b(KOMP)Wtsi>/Rab3gap2<tm1b(KOMP)Wtsi>
- Irx3 (Iroquois related homeobox 3): Irx3<em2(IMPC)H>/Irx3<em2(IMPC)H>
- Bcl3 (B cell leukemia/lymphoma 3): Bcl3<tm1b(EUCOMM)Wtsi>/Bcl3<tm1b(EUCOMM)Wtsi>
- Rnf168 (ring finger protein 168): Rnf168<em1(IMPC)H>/Rnf168<em1(IMPC)H>
- Fgfr3 (fibroblast growth factor receptor 3): Fgfr3<tm1.1Aomw>/Fgfr3<+> PMID:19086028; Fgfr3<tm1.1Aomw>/Fgfr3<tm1.1Aomw> PMID:19086028
- Miga2 (mitoguardin 2): Miga2<tm1a(KOMP)Wtsi>/Miga2<tm1a(KOMP)Wtsi>
- Prdm16 (PR domain containing 16): Prdm16<csp1>/Prdm16<csp1> PMID:20007998
- Hsp90aa1 (heat shock protein 90, alpha (cytosolic), class A member 1): Hsp90aa1<tm1(KOMP)Wtsi>/Hsp90aa1<tm1(KOMP)Wtsi>
- Sox14 (SRY (sex determining region Y)-box 14): Sox14<em1(IMPC)Ccpcz>/Sox14<em1(IMPC)Ccpcz>
- Lztr1 (leucine-zipper-like transcriptional regulator, 1): Lztr1<tm1a(EUCOMM)Wtsi>/Lztr1<+>
- Sorl1 (sortilin-related receptor, LDLR class A repeats-containing): Sorl1<tm1b(EUCOMM)Wtsi>/Sorl1<tm1b(EUCOMM)Wtsi>
- Npr2 (natriuretic peptide receptor 2): Npr2<em1(IMPC)H>/Npr2<+>; Npr2<em1(IMPC)H>/Npr2<em1(IMPC)H>
- Appbp2 (amyloid beta precursor protein binding protein 2): Appbp2<em1(IMPC)J>/Appbp2<+>
- Tmlhe (trimethyllysine hydroxylase, epsilon): Tmlhe<em1(IMPC)Bay>/Y

Further genes annotated to more specific terms (217):
Abcc6, Acan, Actn4, Adamts2, Adamts6, Ahdc1, Alkbh1, Alx1, Alx4, am, Apaf1, Arid5b, Arl6, Arsb, Asph, b2b1430Clo, b2b1432Clo, b2b1596Clo, b2b2012.1Clo, b2b2012Clo, b2b2362.2Clo, b2b2362Clo, b2b2815Clo, b2b3077.2Clo, b2b3077Clo,
b2b3260Clo, Baz1b, Bcl11b, Bcl2, Bey, Bhd, Bmp5, Bpnt2, Br, Cask, Cbs, cby, Cdk13, Cdk2ap1, Chd7, Chuk, Cilk1, Col11a1, Col11a2, Crebbp, crf1, crf10, crf12, crf15, crf18,
crf19, crf2, crf20, crf21, crf22, crf25, crf27, crf29, crf3, crf30, Crf31, crf4, crf7, crf8, crf9, Csf1, Ctnnb1, Dalir, Dbf, Ddr2, Ddx10, Dhx35, Dlg1, Dnah5, Dnai1,
Dnmt3b, Dock1, Dsc1, Dsg3, Dvl3, Dyrk2, E2f4, E330023G01Rik, Ednra, Eef1a2, Egfr, Enpp1, Far, Fbln5, Fbxo11, Fes, Fgf6, Fgf9, Fgfr2, Fgfrl1, Fos, Foxc1, Frem1, Frem2, frg,
Gas1, Gatad2b, Gja1, Gldc, Gnptab, Gpc6, Gt(ROSA)26Sor, Gtf2i, Gtf2ird1, Gusb, Hapln1, Hcfc1, Hesx1, Hic1, Hlb130, Hnrnph2, Hras, Hspg2, Hyal2, Ift172, Ift27, Igf2bp1, Ihh, Inppl1, Irf6,
Itgb1bp1, Jag1, Kdf1, Kmt2a, Kmt2d, Kras, Lef1, Lmna, Lpar1, Lrig3, Lrp2, Ltbp3, malf, Mdga2, Megf8, Memo1, Mia3, Mir140, Mks1, Mmp14, Mmp2, Msx1, Mut549, Mut579, Nek1,
Nipbl, Nisch, Nosip, Nt5e, Nubp2, Opa3, Ostm1, Pax6, Pax7, Pbx1, Pdgfrb, Pds5b, Plxnd1, Prickle1, Prkar1a, Prkra, Prrx1, Ptcra, Pth1r, Pthlh, Ptk7, Ptpn11, Qsox1, Raf1, Rere,
Rit1, Robo1, Ror2, Rpl38, Rreb1, Ryk, Satb2, sbse, Schip1, Sfn, Sh3pxd2a, Sh3pxd2b, shsn, Six2, Slc35d1, Slc7a7, sno, snol, Sox9, Spry2, Tbc1d32, Tbx15, Tfap2a, Thoc2, Tiparp,
Tmco1, Tmem161b, Tnfrsf11a, Trip11, Trpm6, Trps1, Tubb2b, Twist2, Vangl2, Vax1, Vdr, Vps25, Vps54, Wiz, Wnt5a, Xylt1, Zfp366
